Organism: Homo sapiens
Source: miEAA, NPInter mature

microRNAs (49):
hsa-miR-103a-2-5p, hsa-miR-10a-3p, hsa-miR-1251-5p, hsa-miR-130a-3p, hsa-miR-133b, hsa-miR-134-5p, hsa-miR-135b-5p, hsa-miR-181b-3p, hsa-miR-185-3p, hsa-miR-187-3p, hsa-miR-196b-3p, hsa-miR-199a-5p, hsa-miR-199b-5p, hsa-miR-218-1-3p, hsa-miR-221-3p, hsa-miR-23a-3p, hsa-miR-23b-3p, hsa-miR-23c, hsa-miR-296-3p, hsa-miR-3118, hsa-miR-3129-5p, hsa-miR-329-3p, hsa-miR-339-5p, hsa-miR-33a-3p, hsa-miR-33b-3p,
hsa-miR-346, hsa-miR-361-3p, hsa-miR-362-5p, hsa-miR-371a-3p, hsa-miR-374c-5p, hsa-miR-4262, hsa-miR-4306, hsa-miR-4458, hsa-miR-4500, hsa-miR-4644, hsa-miR-486-3p, hsa-miR-491-3p, hsa-miR-532-3p, hsa-miR-551a, hsa-miR-551b-5p, hsa-miR-582-3p, hsa-miR-613, hsa-miR-655-3p, hsa-miR-665, hsa-miR-744-3p, hsa-miR-874-3p, hsa-miR-9-5p, hsa-miR-92a-1-5p, hsa-miR-92b-3p

microRNA set: NONHSAG032337
